Relations of Homo sapiens RBP4 in MSigDB transcription factor motif sets, through Pathway Commons

RBP4 has its expression controlled by FOXA2; HNF1A; JUN; MAZ; NF1; PAX4.